Organism: Drosophila melanogaster
Source: Alliance of Genome Resources disease annotations
Evidence codes: IEA electronic annotation

Associated genes (1):
- Idh3a (Isocitrate dehydrogenase 3a): implicated via orthology, IEA based on IDH3A (Hsa)

Disease: retinitis pigmentosa 90
A retinitis pigmentosa characterized by onset in the first decade of life of night blindness that has material basis in homozygous or compound heterozygous mutation in the IDH3A gene on chromosome 15q25.1.
Identifier: DOID:0112147
Synonyms: IDH3A-RELATED CONDITION; RP90
Parent terms: is a autosomal recessive disease; is a retinitis pigmentosa
